Organism: Mus musculus
Source: miEAA, miRWalk GO mature

microRNAs (1):
mmu-miR-190a-5p

microRNA set: GO0005344 oxygen transporter activity
